Organism: Mus musculus
Source: Enrichr library miRTarBase 2017
Set type: experimentally supported targets of a microRNA
Resource: http://mirtarbase.mbc.nctu.edu.tw/

Genes (20):
C1ORF74, Cdk7, Celf3, Ddx11, Ftsj1, Gabpb1, Il27ra, Itga4, Itpripl2, Kremen2, Mcmdc2, Pcdh15, Phf14, Pik3c2a, Prrc1, Rictor, Samd8, Slc35g1, Slc7a14, Zdhhc9

Gene list: mmu-miR-212-5p
